Organism: Homo sapiens
Source: Gene Ontology annotations
Aspect: biological process
Evidence codes: IEA electronic annotation

Genes annotated directly (1):
- SLC15A4 (solute carrier family 15 member 4): involved in, IEA

GO term: L-histidine transmembrane export from vacuole
The directed movement of L-histidine out of the vacuole, across the vacuolar membrane.
Identifier: GO:0089708
Parent terms: is a amino acid transmembrane export from vacuole; is a L-histidine transmembrane transport; is a L-histidine transport; is a basic amino acid transmembrane transport
